# stratum germinativum

Organism: Homo sapiens
Source: Harmonizome dataset TISSUES Text-mining Tissue Protein Expression Evidence Scores
Set type: tissue
Association: protein-tissue associations from automated text-mining of biomedical literature
Measurement: association by text-mining

The innermost layer of the epidermis consisting of a single row of columnar or cuboidal epithelial cells that continually divide and replace the rest of the epidermis as it wears away. (BRENDA Tissue and Enzyme Source Ontology, BTO_0000438)

Genes (34):
- GJB4 (gap junction protein beta 4)
- DEFB4A (defensin beta 4A)
- DEFB1 (defensin beta 1)
- DEFB103A (defensin beta 103A)
- RHBG (Rh family B glycoprotein)
- GJB3 (gap junction protein beta 3)
- DEFB103B (defensin beta 103B)
- RHCG (Rh family C glycoprotein)
- GALNS (galactosamine (N-acetyl)-6-sulfatase)
- IL17C (interleukin 17C)
- ADH4 (alcohol dehydrogenase 4 (class II), pi polypeptide)
- NTRK1 (neurotrophic receptor tyrosine kinase 1)
- TIPARP (TCDD inducible poly(ADP-ribose) polymerase)
- UGP2 (UDP-glucose pyrophosphorylase 2)
- KRT16 (keratin 16)
- FGFR1 (fibroblast growth factor receptor 1)
- THBD (thrombomodulin)
- RHCE (Rh blood group CcEe antigens)
- PCNA (proliferating cell nuclear antigen)
- FN1 (fibronectin 1)
- RHD (Rh blood group D antigen)
- GUSB (glucuronidase beta)
- FLG (filaggrin)
- MCM8 (minichromosome maintenance 8 homologous recombination repair factor)
- HTT (huntingtin)
- CAMP (cathelicidin antimicrobial peptide)
- GJB6 (gap junction protein beta 6)
- ANPEP (alanyl aminopeptidase, membrane)
- DNAH8 (dynein axonemal heavy chain 8)
- DCN (decorin)
- ACP3 (acid phosphatase 3)
- LAP3 (leucine aminopeptidase 3)
- NGF (nerve growth factor)
- PYGB (glycogen phosphorylase B)
